lamellipodium assembly
Xenopus tropicalis, Gene Ontology annotations

Formation of a lamellipodium, a thin sheetlike extension of the surface of a migrating cell.

Identifier: GO:0030032
Synonyms: lamellipodium biosynthesis; lamellipodium formation
Parent terms: is a lamellipodium organization; is a plasma membrane bounded cell projection assembly
Aspect: biological process
Evidence codes: IBA biological aspect of ancestor

Genes annotated directly: involved in, IBA (9):
- ablim1 (actin binding LIM protein 1)
- ablim2 (actin binding LIM protein family member 2)
- ablim3 (actin binding LIM protein family member 3)
- arhgef6 (Rac/Cdc42 guanine nucleotide exchange factor 6)
- arhgef7 (Rho guanine nucleotide exchange factor 7)
- cyfip1 (cytoplasmic FMR1 interacting protein 1)
- dmtn (dematin actin binding protein)
- LOC100498550 (pleckstrin homology domain-containing family N member 1)
- parvb (parvin beta)
